Factor: BCL11A (BCL11 transcription factor A)
Organism: Homo sapiens
Source: GTRD 20.06 (part 1 of 4)
Method: at least one ChIP-seq meta-cluster of the factor in the promoter, -1000 to +100 bp from the transcription start site

Bound genes (11447):
AAAS, AADAT, AAGAB, AAK1, AANAT, AAR2, AARS2, AATBC, AATF, ABCA12, ABCA17P, ABCA2, ABCA3, ABCA5, ABCA6, ABCA7, ABCB10, ABCB6, ABCB7, ABCB8, ABCB9, ABCC12, ABCC13, ABCC4, ABCC5,
ABCD2, ABCD3, ABCD4, ABCE1, ABCF1, ABCF3, ABCG1, ABCG2, ABHD1, ABHD11, ABHD12, ABHD14A-ACY1, ABHD14B, ABHD16A, ABHD17B, ABHD17C, ABHD18, ABHD2, ABHD5, ABHD8, ABI2, ABITRAM, ABL1, ABLIM1, ABR,
ABT1, ABTB2, AC000035.1, AC002091.1, AC002128.2, AC002310.4, AC002470.1, AC003092.1, AC003102.1, AC003982.1, AC003991.1, AC004023.1, AC004053.1, AC004156.1, AC004223.2, AC004233.1, AC004466.2, AC004471.1, AC004528.2, AC004771.3, AC004839.2, AC004895.1, AC004908.2, AC005225.2, AC005332.4,
AC005342.1, AC005342.2, AC005479.2, AC005486.1, AC005537.1, AC005606.2, AC005696.1, AC005757.1, AC005759.1, AC005779.2, AC005786.2, AC005828.4, AC005841.1, AC005920.1, AC005972.1, AC005972.3, AC006026.3, AC006064.5, AC006116.9, AC006157.1, AC006159.1, AC006213.2, AC006449.2, AC006449.6, AC006450.1,
AC006460.1, AC006483.2, AC006487.2, AC006504.7, AC006511.4, AC006581.1, AC007029.1, AC007106.1, AC007250.1, AC007405.2, AC007610.2, AC007663.3, AC007731.3, AC007881.2, AC007881.3, AC007923.4, AC007950.1, AC007950.2, AC007991.2, AC008035.1, AC008115.1, AC008149.1, AC008280.3, AC008438.2, AC008443.4,
AC008494.3, AC008507.2, AC008572.1, AC008608.2, AC008622.2, AC008686.1, AC008735.2, AC008738.1, AC008763.1, AC008764.6, AC008764.7, AC008897.2, AC008945.1, AC009055.2, AC009061.1, AC009086.2, AC009088.3, AC009126.1, AC009127.1, AC009133.2, AC009133.4, AC009163.6, AC009163.7, AC009309.1, AC009403.2,
AC009495.3, AC009522.1, AC009560.1, AC009570.1, AC009630.2, AC009812.1, AC009951.5, AC009961.1, AC010198.1, AC010205.1, AC010266.1, AC010325.2, AC010327.5, AC010333.3, AC010336.1, AC010424.3, AC010504.1, AC010542.2, AC010654.1, AC010761.2, AC010761.5, AC010761.6, AC010883.1, AC011257.1, AC011445.2,
AC011450.1, AC011468.5, AC011481.1, AC011495.3, AC011498.3, AC011500.3, AC011511.3, AC011747.2, AC011816.2, AC011840.3, AC012213.4, AC012313.9, AC012358.3, AC012557.2, AC012615.1, AC013403.2, AC013565.3, AC013726.1, AC015795.1, AC015802.4, AC015853.1, AC015912.3, AC016257.1, AC016526.2, AC016526.4,
AC016550.2, AC016700.3, AC016738.1, AC016773.1, AC016831.1, AC016876.3, AC017083.1, AC017100.1, AC017104.3, AC018450.1, AC018653.3, AC018680.1, AC018761.2, AC018926.2, AC019103.1, AC019131.1, AC019349.1, AC020551.1, AC020910.5, AC020922.4, AC020934.2, AC020978.4, AC021016.3, AC022098.2, AC022146.2,
AC022182.1, AC022364.1, AC022447.6, AC022509.4, AC022726.1, AC022726.2, AC022762.2, AC022784.6, AC023389.1, AC023632.5, AC023906.3, AC024267.3, AC024267.5, AC024267.6, AC024575.1, AC024651.2, AC024909.1, AC025031.4, AC025262.1, AC025465.3, AC025766.1, AC026191.1, AC026202.2, AC026202.3, AC026458.2,
AC026691.1, AC026803.2, AC027088.1, AC027644.3, AC027682.6, AC027801.1, AC034102.3, AC034102.6, AC034232.2, AC036214.2, AC037486.1, AC040170.1, AC040914.1, AC048341.2, AC051619.4, AC051619.6, AC051619.8, AC051649.1, AC053503.5, AC055811.3, AC063977.6, AC064801.1, AC064807.3, AC064836.3, AC066612.2,
AC067750.1, AC067930.1, AC068205.2, AC068389.2, AC068418.1, AC068473.5, AC068724.1, AC068790.3, AC068790.6, AC068831.6, AC068898.1, AC069185.1, AC069213.1, AC073046.1, AC073314.1, AC073389.1, AC073896.4, AC073957.1, AC074029.3, AC074032.1, AC074044.1, AC074050.2, AC074212.1, AC074286.1, AC076968.1,
AC078802.1, AC079171.1, AC079305.1, AC079305.3, AC079336.1, AC079684.1, AC079834.2, AC080013.5, AC082651.4, AC083843.2, AC083862.2, AC083880.1, AC084018.1, AC084018.2, AC084024.3, AC084036.1, AC084082.1, AC084262.1, AC084346.1, AC084809.1, AC084864.1, AC087239.1, AC087289.2, AC087521.3, AC087623.3,
AC087752.3, AC090115.1, AC090340.1, AC090360.1, AC090506.1, AC090559.2, AC090572.3, AC090589.2, AC090607.5, AC090844.2, AC091096.1, AC091212.1, AC091271.1, AC091564.6, AC092117.1, AC092120.1, AC092468.1, AC092675.1, AC092720.1, AC092747.1, AC092807.3, AC092810.3, AC092944.1, AC093010.2, AC093010.3,
AC093152.1, AC093424.1, AC093503.1, AC093503.2, AC093512.1, AC093865.1, AC093916.1, AC096649.1, AC096920.1, AC097480.1, AC097641.2, AC098934.4, AC099329.1, AC099343.2, AC099508.1, AC099541.1, AC099552.3, AC099684.3, AC100778.3, AC100781.1, AC100791.2, AC100793.2, AC100830.2, AC100835.1, AC103591.3,
AC103724.3, AC103952.1, AC104123.1, AC104187.1, AC104389.2, AC104411.1, AC104461.1, AC104662.2, AC104791.1, AC104985.1, AC105105.1, AC105105.3, AC106028.2, AC107074.1, AC108058.1, AC108134.3, AC108136.1, AC108463.2, AC110285.6, AC110769.2, AC112219.2, AC112220.2, AC112721.2, AC113398.2, AC114271.1,
AC114489.1, AC114776.1, AC114956.1, AC114956.3, AC116036.2, AC116351.2, AC117394.2, AC117473.1, AC117498.1, AC118553.1, AC118755.2, AC120024.1, AC120114.2, AC122683.1, AC122688.2, AC123912.2, AC124067.1, AC126696.1, AC126763.1, AC127002.2, AC127024.2, AC127459.1, AC127496.5, AC130343.2, AC130371.1,
AC130710.1, AC132872.1, AC132872.2, AC133065.1, AC133550.3, AC133552.5, AC133919.2, AC133961.1, AC134043.2, AC134349.1, AC134772.1, AC135048.3, AC135178.4, AC135782.3, AC135803.1, AC136475.5, AC136475.7, AC137590.2, AC137630.3, AC138123.1, AC138207.4, AC138466.1, AC139530.1, AC142472.1, AC144450.1,
AC145207.2, AC145207.7, AC145285.3, AC145285.6, AC147067.1, AC211476.2, AC233992.1, AC233992.3, AC242426.2, AC242426.3, AC243547.2, AC243571.2, AC243585.2, AC245014.3, AC245052.1, ACAA1, ACAA2, ACACA, ACAD10, ACAD11, ACAD8, ACADM, ACADS, ACADSB, ACADVL,
ACAP3, ACAT1, ACAT2, ACBD3, ACBD4, ACBD5, ACCS, ACER2, ACER3, ACHE, ACIN1, ACKR1, ACKR3, ACLY, ACO1, ACOT7, ACOT9, ACOX1, ACOX3, ACOXL, ACOXL-AS1, ACP2, ACP5, ACP6, ACSBG1,
ACSF3, ACSL3, ACSL5, ACSL6, ACSM1, ACSM3, ACTA2-AS1, ACTB, ACTG1, ACTG1P25, ACTMAP, ACTN1, ACTN3, ACTR10, ACTR1B, ACTR2, ACTR3, ACTR3C, ACTR6, ACTR8, ACVR2A, ACVRL1, ACY1, ACYP1, ACYP2,
AD000671.3, ADA2, ADAM15, ADAM17, ADAM18, ADAM28, ADAM8, ADAM9, ADAMTS1, ADAMTS13, ADAMTS3, ADAMTS6, ADAMTS7, ADAMTS7P4, ADAMTSL4, ADAMTSL5, ADAP1, ADAP2, ADAR, ADARB1, ADARB2, ADAT2, ADAT3, ADCK2, ADCY4,
ADCY6, ADCY6-DT, ADCY7, ADCYAP1, ADD1, ADD3, ADGRA3, ADGRB3, ADGRD1, ADGRE2, ADGRE5, ADGRG1, ADGRL1-AS1, ADH5, ADHFE1, ADK, ADM, ADNP, ADPGK, ADPRH, ADPRM, ADPRS, ADRB1, ADRM1, ADSL,
ADSS1, AEBP2, AF111167.1, AF127936.1, AF129075.2, AF213884.3, AF230666.1, AFDN, AFF1, AFF3, AFF4, AFF4-DT, AFG1L, AFG2A, AFG2B, AFG3L1P, AFG3L2, AFMID, AFP, AGA, AGAP2, AGAP3, AGBL3, AGFG1, AGFG2,
AGGF1, AGK-DT, AGL, AGO2, AGO3, AGO4, AGPAT1, AGPAT2, AGPAT3, AGPAT5, AGPS, AGPS-DT, AGRN, AGTPBP1, AHCY, AHCYL1, AHCYL2, AHDC1, AHI1, AHI1-DT, AHNAK, AHNAK2, AHSP, AICDA, AIFM1,
AIFM2, AIG1, AIM2, AIMP1, AIP, AJ009632.2, AJ239322.2, AJUBA, AK1, AK2, AK3, AK4, AK6, AKAP1, AKAP1-DT, AKAP10, AKAP11, AKAP13, AKAP17A, AKAP19, AKAP2, AKAP5, AKAP7, AKAP8, AKAP8L,
AKIRIN1, AKIRIN2, AKNA, AKR1B1, AKR1B15, AKR1D1, AKR7A2, AKR7L, AKT1, AKT2, AKTIP, AL008635.1, AL008718.2, AL020996.1, AL020997.2, AL022157.1, AL022328.1, AL022328.3, AL023806.1, AL031123.2, AL031665.2, AL031710.2, AL031733.2, AL033528.2, AL034428.1,
AL034548.1, AL035420.3, AL035541.1, AL049597.2, AL049648.1, AL049780.2, AL049796.1, AL050403.2, AL078587.1, AL078612.1, AL080276.2, AL109811.4, AL117335.1, AL118558.3, AL121829.2, AL121845.4, AL121892.1, AL121906.1, AL121944.1, AL121985.1, AL122035.2, AL133343.1, AL133551.1, AL135818.1, AL135905.1,
AL135960.1, AL136131.3, AL136141.1, AL136146.2, AL136301.1, AL136307.1, AL136309.4, AL136368.1, AL137078.2, AL137802.2, AL137856.1, AL138760.1, AL138762.1, AL138767.1, AL138831.1, AL138831.2, AL139099.1, AL139099.4, AL139120.1, AL139286.2, AL139288.1, AL139412.1, AL139424.1, AL157813.1, AL157888.1,
AL158152.2, AL158207.2, AL158211.3, AL158801.3, AL158817.1, AL158832.1, AL158835.2, AL158847.1, AL160004.1, AL160291.1, AL160408.3, AL161729.2, AL161937.1, AL162253.1, AL162311.3, AL163953.1, AL353708.1, AL353708.3, AL353801.3, AL354892.1, AL354949.1, AL355001.2, AL355075.3, AL355076.2, AL355300.1,
AL355306.2, AL355490.2, AL356311.1, AL356387.1, AL356488.2, AL357033.3, AL357078.1, AL357314.1, AL358472.3, AL358613.2, AL358933.1, AL359710.1, AL359711.2, AL359878.1, AL359979.1, AL360012.1, AL365273.1, AL365436.2, AL390816.1, AL391262.1, AL391863.2, AL392023.1, AL392046.1, AL392172.1, AL442128.2,
AL445490.1, AL445685.1, AL449423.1, AL451042.1, AL451085.1, AL512288.1, AL512506.1, AL512625.2, AL512791.1, AL513320.1, AL513324.1, AL513327.3, AL590438.1, AL590787.1, AL591845.1, AL592071.1, AL592431.1, AL596094.1, AL596244.1, AL627171.1, AL645941.1, AL645941.3, AL662844.4, AL662889.1, AL691403.2,
AL731577.2, AL732292.2, AL732314.6, AL807752.5, ALAD, ALAS1, ALDH1A2, ALDH1B1, ALDH3A2, ALDH3B1, ALDH5A1, ALDOA, ALG1, ALG10B, ALG11, ALG12, ALG14, ALG1L10P, ALG1L2, ALG2, ALG3, ALG5, ALG6, ALG8, ALG9,
ALKBH1, ALKBH2, ALKBH3, ALKBH3-AS1, ALKBH4, ALKBH5, ALKBH6, ALKBH8, ALOX5, ALOX5AP, ALPK1, AMD1, AMDHD1, AMDHD2, AMER1, AMFR, AMH, AMIGO3, AMN1, AMN1-AS1, AMPD2, AMPD3, AMPH, AMZ2, AMZ2P1,
ANAPC10, ANAPC13, ANAPC15, ANAPC16, ANAPC2, ANAPC5, ANG, ANGEL1, ANGEL2, ANGPTL6, ANGPTL8, ANK1, ANK2, ANK3, ANKAR, ANKFY1, ANKHD1, ANKIB1, ANKLE1, ANKLE2, ANKMY1, ANKMY2, ANKRD10, ANKRD11, ANKRD11-AS2,
ANKRD12, ANKRD13A, ANKRD13C, ANKRD13C-DT, ANKRD13D, ANKRD16, ANKRD17, ANKRD17-DT, ANKRD18B, ANKRD19P, ANKRD23, ANKRD27, ANKRD31, ANKRD33B, ANKRD33BP1, ANKRD34A, ANKRD36BP2, ANKRD37, ANKRD39, ANKRD40, ANKRD44, ANKRD46, ANKRD50, ANKRD53, ANKRD55-AS1,
ANKRD9, ANKS3, ANKS6, ANKZF1, ANO1, ANO10, ANO3, ANO8, ANP32A, ANP32AP1, ANP32B, ANP32E, ANPEP, ANTKMT, ANXA2, ANXA2R, ANXA2R-AS1, ANXA3, ANXA4, ANXA5, ANXA6, ANXA8L1, AOPEP, AP000347.2, AP000640.1,
AP000692.2, AP000757.2, AP000769.2, AP000786.1, AP000936.1, AP001046.1, AP001107.3, AP001107.5, AP001160.2, AP001160.3, AP001180.2, AP001189.4, AP001189.5, AP001267.2, AP001269.4, AP001412.1, AP001432.1, AP001437.1, AP001469.3, AP002358.1, AP002433.1, AP002770.1, AP002815.1, AP002856.2, AP002856.3,
AP003068.1, AP003119.3, AP003419.2, AP003419.3, AP003472.2, AP004609.3, AP005131.2, AP005264.1, AP005264.4, AP005329.3, AP006621.1, AP1AR, AP1B1, AP1G1, AP1S3, AP2A2, AP2B1, AP2S1, AP3B1, AP3M1, AP3M2, AP3S1, AP3S2, AP4B1, AP4E1,
AP4M1, AP4S1, AP5S1, AP5Z1, APAF1, APBA3, APBB1, APBB1IP, APBB3, APC2, APEH, APELA, APEX2, APH1A, APH1B, API5, APIP, APLP2, APMAP, APOBEC3B, APOBEC3C, APOBEC3D, APOBEC3H, APOBR, APOC1,
APOL4, APOL6, APOLD1, APOOL, APPL1, APPL2, APRT, APTR, AQP11, AQP6, AQR, ARAP1, ARAP2, ARAP2-AS1, ARAP3, ARB2A, AREL1, ARF3, ARF5, ARF6, ARFGAP1, ARFGAP2, ARFGEF1, ARFGEF1-DT, ARFGEF2,
ARFIP1, ARFRP1, ARG2, ARGLU1, ARHGAP11A, ARHGAP12, ARHGAP15, ARHGAP17, ARHGAP18, ARHGAP21, ARHGAP22, ARHGAP24, ARHGAP25, ARHGAP26, ARHGAP30, ARHGAP31, ARHGAP31-AS1, ARHGAP32, ARHGAP4, ARHGAP45, ARHGAP5, ARHGAP9, ARHGDIA, ARHGDIB, ARHGEF1,
ARHGEF10, ARHGEF11, ARHGEF12, ARHGEF19, ARHGEF2, ARHGEF3, ARHGEF33, ARHGEF37, ARHGEF39, ARHGEF4, ARHGEF7, ARHGEF9, ARID1A, ARID1B, ARID2, ARID3A, ARID4B, ARID5A, ARID5B, ARIH2, ARK2N, ARL1, ARL10, ARL13B, ARL14EP,
ARL14EPL, ARL15, ARL16, ARL2BP, ARL2BPP10, ARL4A, ARL5A, ARL5B, ARL6IP5, ARL8B, ARLN, ARMC10, ARMC2, ARMC5, ARMC8, ARMC9, ARMCX4, ARMH1, ARMH3, ARNT, ARPC1A, ARPC4, ARPC4-TTLL3, ARPC5L, ARPP19,
ARPP21, ARRB1, ARRDC1, ARRDC2, ARRDC3, ARSA, ARSB, ARSG, ART5, ARTN, ARV1, ARVCF, ASAH1, ASAH2B, ASAP1, ASAP2, ASB13, ASB6, ASB7, ASB8, ASCC1, ASCC2, ASF1A, ASF1B, ASH1L,
ASH2L, ASIC4, ASL, ASNS, ASNSD1, ASPHD1, ASPHD2, ASPSCR1, ASTE1, ASTL, ASTN2, ASXL1, ATAD2, ATAD2B, ATAD3B, ATAT1, ATE1, ATF1, ATF2, ATF3, ATF4, ATF5, ATF6-DT, ATF7, ATF7-NPFF,
ATF7IP, ATF7IP2, ATG10, ATG101, ATG12, ATG13, ATG14, ATG16L2, ATG2A, ATG4A, ATG4B, ATG4D, ATG5, ATG9A, ATG9B, ATL2, ATL3, ATM, ATN1, ATOSB, ATOX1, ATP10D, ATP11A, ATP13A4, ATP1A1,
ATP1A1-AS1, ATP1B1, ATP1B3, ATP23, ATP2A1, ATP2A2, ATP2B1, ATP2B2, ATP2C1, ATP5F1A, ATP5F1B, ATP5F1C, ATP5F1D, ATP5F1E, ATP5IF1, ATP5MC2, ATP5ME, ATP5MF, ATP5MF-PTCD1, ATP5MGP7, ATP5MK, ATP5PB, ATP5PD, ATP5PF, ATP6AP2,
ATP6V0A1, ATP6V0C, ATP6V0D1, ATP6V0D1-DT, ATP6V0E1, ATP6V0E2, ATP6V1B2, ATP6V1E1, ATP6V1E2, ATP6V1G1, ATP6V1G2, ATP6V1G2-DDX39B, ATP6V1H, ATP7A, ATP7B, ATP8A1, ATP8B1-AS1, ATP8B2, ATP8B3, ATP8B4, ATPAF1, ATPAF2, ATR, ATRN, ATXN1,
ATXN10, ATXN1L, ATXN2, ATXN2-AS, ATXN2L, ATXN3, ATXN7L1, AUNIP, AUP1, AURKA, AURKAIP1, AURKB, AURKC, AUTS2, AVPI1, AXDND1, AXL, AZI2, AZIN1, AZU1, B2M, B3GALNT2, B3GALT4, B3GALT6, B3GALT9,
B3GAT3, B3GLCT, B3GNT5, B3GNT6, B3GNT7, B3GNT8, B4GALT1, B4GALT1-AS1, B4GALT2, B4GALT4, B4GALT5, B4GALT6, B4GALT7, B4GAT1, B4GAT1-DT, B9D1, BABAM1, BABAM2, BACC1, BACE2, BAG1, BAG5, BAG6, BAHCC1, BAIAP2,
BAIAP3, BANCR, BANF1, BANK1, BANP, BAP1, BARD1, BARHL1, BASP1, BASP1-AS1, BATF, BATF3, BAX, BAZ1A-AS1, BAZ1B, BAZ2A, BAZ2B, BBC3, BBIP1, BBLN, BBOF1, BBS10, BBS2, BBX, BCAM,
BCAN-AS2, BCAP29, BCAR1, BCAR3, BCAS4, BCAT1, BCAT2, BCCIP, BCDIN3D, BCDIN3D-AS1, BCKDHB, BCKDK, BCL11A, BCL2, BCL2A1, BCL2L1-AS1, BCL2L11, BCL2L12, BCL2L13, BCL2L2, BCL2L2-PABPN1, BCL6B, BCL7B, BCL7C, BCL9L,
BCLAF1, BCOR, BCRP2, BCRP3, BDH1, BDNF-AS, BECN1, BEND3, BEND6, BFSP1, BFSP2, BFSP2-AS1, BHLHA15, BHLHE22, BHLHE40, BHLHE40-AS1, BICD1, BICD2, BICDL1, BICRA, BICRA-AS2, BICRAL, BIN1, BIN2, BIRC2,
BIRC3, BIRC5, BIRC6, BISPR, BIVM, BKGD, BLK, BLMH, BLOC1S2, BLOC1S3, BLOC1S5, BLOC1S5-TXNDC5, BLOC1S6, BLTP1, BLTP2, BLTP3B-DT, BLVRA, BLVRB, BLZF1, BMF, BMI1, BMP1, BMP2K, BMP2K-DT, BMP5,
BMP8B, BMPR1A, BMPR2, BMS1, BMS1P4, BMS1P4-AGAP5, BNIP1, BNIP3, BOD1, BOD1L1, BOLA1, BOLA3, BOLA3-DT, BOP1, BORCS5, BORCS8, BPGM, BPNT2, BPTF, BRAF, BRAP, BRAT1, BRCA1, BRCC3, BRD10,
BRD2, BRD4, BRD9, BRD9P1, BRF1, BRF2, BRI3, BRIX1, BRMS1, BRMS1L, BROX, BRPF1, BRPF3, BRWD1, BSCL2, BSDC1, BSG, BST2, BTAF1, BTBD1, BTBD10, BTBD19, BTBD3, BTBD7, BTF3L4,
BTG1, BTG2, BTG2-DT, BTG3-AS1, BTK, BTNL12P, BTRC, BUB1, BUB1B, BUB3, BUD23, BUD31, BX284668.6, BX539320.1, BYSL, BZW1, BZW1-AS1, BZW2, C10orf143, C10orf88, C10orf95-AS1, C11orf21, C11orf24, C11orf58, C11orf68,
C11orf71, C11orf98, C12orf42, C12orf57, C12orf60, C12orf75-AS1, C12orf76, C14orf119, C14orf93, C15orf40, C15orf61, C15orf62, C16orf54, C17orf100, C17orf114, C17orf75, C18orf32, C19orf25, C19orf33, C19orf38, C19orf44, C19orf47, C19orf48P, C19orf53, C19orf73,
C19orf81, C1GALT1, C1GALT1C1, C1orf122, C1orf174, C1orf198, C1orf216, C1orf220, C1orf50, C1orf52, C1orf53, C1orf56, C1orf94, C1QTNF12, C1RL, C1RL-AS1, C1S, C20orf204, C21orf58, C21orf91, C22orf46P, C2CD2, C2CD2L, C2CD3, C2CD5,
C2orf68, C2orf76, C2orf92, C3, C3orf38, C3orf52, C3orf62, C3orf80, C3orf86P, C4orf33, C4orf36, C4orf46, C5orf22, C5orf24, C5orf34, C6orf120, C6orf47, C6orf52, C6orf89, C8G, C8orf33, C8orf58, C8orf76, C8orf82, C9orf43,
C9orf72, C9orf85, CA1, CA13, CA2, CA5BP1, CA8, CAAP1, CAB39, CABIN1, CABLES1, CABLES2, CACNA1A, CACNA1D, CACNA2D4, CACNB2, CACNB3, CACTIN, CACUL1, CADM2, CAGE1, CALCB, CALCOCO2, CALD1, CALM1,
CALM2, CALM3, CALR, CALR3, CAMK1D, CAMK1G, CAMK2D, CAMKK1, CAMKK2, CAMLG, CAMP, CAMTA1, CAMTA2, CAND1, CANX, CAP1, CAP1P2, CAPN1, CAPN1-AS1, CAPN10, CAPN12, CAPN14, CAPN15, CAPN5, CAPN7,
CAPN8, CAPNS1, CAPRIN1, CAPRIN2, CAPS2, CAPZA1, CAPZB, CARD10, CARD19, CARD8, CARD8-AS1, CARM1, CARMIL1, CARMIL2, CARNMT1, CARS2, CASC11, CASC18, CASC2, CASC8, CASKIN1, CASKIN2, CASP10, CASP3, CASP6,
CASP8, CASP9, CAST, CASTOR1, CASTOR3P, CAT, CATIP-AS1, CATSPER1, CATSPER2P1, CATSPER4, CATSPERZ, CAV1, CAVIN2, CAVIN3, CBARP, CBFA2T2, CBFA2T3, CBFB, CBL, CBLL1, CBLL1-AS1, CBLN3, CBR3-AS1, CBX1, CBX3,
CBX4, CBX6, CBX8, CC2D1B, CCAR1, CCAR2, CCDC102A, CCDC102B, CCDC106, CCDC107, CCDC12, CCDC121, CCDC122, CCDC125, CCDC126, CCDC127, CCDC13, CCDC134, CCDC136, CCDC137, CCDC137P1, CCDC138, CCDC141, CCDC142, CCDC146,
CCDC148, CCDC157, CCDC162P, CCDC163, CCDC18, CCDC181, CCDC183, CCDC186, CCDC187, CCDC192, CCDC24, CCDC27, CCDC28A-AS1, CCDC32, CCDC33, CCDC38, CCDC40, CCDC43, CCDC47, CCDC50, CCDC51, CCDC57, CCDC59, CCDC6, CCDC62,
CCDC68, CCDC69, CCDC7, CCDC77, CCDC86, CCDC88A, CCDC88B, CCDC88C, CCDC88C-DT, CCDC9, CCDC91, CCDC92, CCDC92B, CCDC97, CCL15, CCL17, CCL22, CCL25, CCL28, CCL3, CCL3-AS1, CCL3L3, CCL4, CCL5, CCN1,
CCN2, CCN5, CCNB1IP1, CCNB2P1, CCNC, CCND1, CCND2, CCND3, CCNDBP1, CCNE2, CCNF, CCNG1, CCNG1P1, CCNG2, CCNI, CCNJ, CCNK, CCNL1, CCNT1, CCNY, CCNYL7, CCPG1, CCR1, CCR5, CCR5AS,
CCR7, CCRL2, CCS, CCSER2, CCT2, CCT3, CCT4, CCT5, CCT6A, CCT6B, CCT7, CCT8, CD101, CD109, CD151, CD163L1, CD164, CD1D, CD200, CD22, CD226, CD24, CD244, CD248, CD27-AS1,
CD274, CD28, CD2AP, CD2BP2, CD36, CD37, CD38, CD40, CD44, CD44-DT, CD46, CD46P1, CD48, CD53, CD55, CD58, CD59, CD63, CD63-AS1, CD68, CD69, CD70, CD72, CD74, CD79A,
CD79B, CD80, CD81, CD81-AS1, CD82, CD86, CD93, CD96, CD99, CDADC1, CDC14B, CDC25A, CDC25B, CDC25C, CDC26, CDC34, CDC37, CDC37L1, CDC37L1-DT, CDC42, CDC42BPA, CDC42BPB, CDC42EP2, CDC42EP3, CDC42EP4,
CDC42SE1, CDC42SE2, CDC45, CDC50A, CDC5L, CDC6, CDC7, CDCA2, CDCA3, CDCA4, CDCA7, CDCA7L, CDH1, CDH10, CDH13-AS2, CDH17, CDH2, CDH24, CDH8, CDHR2, CDHR3, CDHR5, CDIN1, CDIP1, CDIPT,
CDIPTOSP, CDK10, CDK11A, CDK11B, CDK12, CDK13, CDK17, CDK19, CDK2AP1, CDK2AP2, CDK4, CDK5R1, CDK5RAP1, CDK6, CDK6-AS1, CDK7, CDK8, CDKAL1, CDKL1, CDKL3, CDKN1A, CDKN1B, CDKN1C, CDKN2A, CDKN2AIP,
CDKN2B, CDKN2B-AS1, CDKN2C, CDKN3, CDON, CDPF1, CDR2, CDR2-DT, CDS2, CDT1, CDV3, CDYL, CDYL-AS1, CEACAM1, CEACAM19, CEBPA, CEBPA-DT, CEBPB-AS1, CEBPZ, CEBPZOS, CELA2B, CELF1, CELF2-AS2, CELF6, CELSR3,
CEMIP2, CENATAC, CENPB, CENPBD1P, CENPE, CENPH, CENPK, CENPM, CENPN, CENPO, CENPP, CENPQ, CENPS, CENPS-CORT, CENPT, CENPU, CEP120, CEP128, CEP131, CEP135, CEP170, CEP19, CEP290, CEP295, CEP350,
CEP43, CEP44, CEP57, CEP57L1, CEP63, CEP68, CEP72, CEP78, CEP83, CEP83-DT, CEP85, CEP85L, CEP89, CEP95, CEPT1, CER1, CERCAM, CERS4, CERS5, CERS6, CES1, CES2, CETN3, CETN3-AS1, CFAP119,
CFAP184, CFAP20, CFAP206, CFAP20DC, CFAP251, CFAP276, CFAP298, CFAP298-TCP10L, CFAP418, CFAP52, CFAP54, CFAP57, CFAP68, CFAP69, CFAP69P1, CFAP97, CFAP99, CFDP1, CFL1, CFL1P1, CFL2, CFLAR, CFLAR-AS1, CFP, CGA,
CGAS, CGGBP1, CGREF1, CGRRF1, CHAF1A, CHAMP1, CHCHD1, CHCHD10, CHCHD2, CHCHD4, CHCHD7, CHCT1, CHD1, CHD2, CHD3, CHD4, CHD7, CHD8, CHD9, CHDH, CHEK2, CHERP, CHFR, CHI3L2, CHIC2,
CHID1, CHILL1, CHKA, CHKB, CHKB-DT, CHLSN, CHMP1A, CHMP1B, CHMP2A, CHMP3, CHMP4A, CHMP5, CHMP6, CHMP7, CHN2, CHORDC1, CHP1, CHPF, CHPT1, CHRAC1, CHRNA1, CHRNA6, CHRNB1, CHROMR, CHST10,
CHST11, CHST12, CHST14, CHSY1, CHTF18, CHTOP, CHUK, CHURC1, CHURC1-FNTB, CIAO1, CIAO2A, CIAO2B, CIAPIN1, CIB1, CIC, CIDEB, CIDECP1, CIITA, CILK1, CILP2, CIP2A, CIPC, CIRBP, CIROZ, CIRSR,
CISD1, CISD2, CISD3, CISH, CITED2, CIZ1, CKAP2, CKAP5, CKB, CKLF, CKLF-CMTM1, CKMT2-AS1, CKS1B, CKS2, CLASP1, CLASP2, CLASRP, CLBA1, CLCA2, CLCF1, CLCN2, CLCN3, CLCN4, CLCN6, CLCN7,
CLDN12, CLDN14, CLDN14-AS1, CLDN23, CLDN3, CLDN6, CLDN7, CLDND1, CLDND1-AS1, CLDND2, CLEC16A, CLEC17A, CLEC2D, CLEC7A, CLECL1P, CLIC3, CLIC4, CLIC5, CLIP1, CLIP2, CLIP4, CLK1, CLK2, CLK3, CLN3,
CLN5, CLN6, CLN8, CLN8-AS1, CLNK, CLNS1A, CLOCK, CLP1, CLPB, CLPP, CLPTM1, CLPTM1L, CLPX, CLSPN, CLSTN1, CLSTN2, CLSTN3, CLTA, CLTB, CLTC, CLTCL1, CLU, CLUH, CLYBL, CLYBL-AS2,
CMAHP, CMAS, CMC1, CMC2, CMIP, CMPK1, CMPK2, CMTM7, CMTR1, CNBD2, CNDP2, CNEP1R1, CNGA1, CNIH1, CNIH3, CNKSR3, CNN1, CNN3, CNNM4, CNOT2, CNOT6, CNOT6L, CNOT7, CNOT8, CNOT9,
CNP, CNPPD1, CNPY2, CNR1, CNST, CNTLN, CNTN2, CNTN4, CNTNAP2, CNTRL, CNTROB, COA1, COA4, COA5, COA6, COA6-AS1, COA7, COA8, COASY, COBL, COBLL1, COG2, COG4, COG6, COG8,
COL16A1, COL17A1, COL18A1, COL1A1, COL6A1, COL6A4P1, COL7A1, COLGALT1, COMMD1, COMMD10, COMMD2, COMMD3, COMMD3-BMI1, COMMD4, COMMD5, COMMD6, COMMD7, COMT, COMTD1, COP1, COPA, COPB1, COPB2, COPB2-DT, COPRS,
COPS3, COPS4, COPS5, COPS6, COPS7A, COPS7B, COPS8, COPS8-DT, COPS9, COPZ1, COPZ2, COQ10B, COQ2, COQ3, COQ5, COQ6, COQ7, COQ7-DT, COQ8A, COQ8B, COQ9, CORO1A, CORO1C, CORO2A, CORO6,
CORO7, CORO7-PAM16, COSMOC, COX10, COX10-DT, COX11, COX14, COX15, COX16, COX17, COX18, COX20, COX4I1, COX5A, COX5B, COX7A2, COX7B, COX7CP3, COX8A, COXFA4, COXFA4L3, CPAMD8, CPAP, CPEB1, CPEB1-AS1,
CPEB3, CPEB4, CPLX1, CPNE1, CPNE7, CPNE8, CPOX, CPPED1, CPQ, CPS1, CPSF1, CPSF2, CPSF3, CPSF4, CPSF7, CPT1A, CPT1C, CPT2, CPTP, CPVL, CR1L, CR2, CR559946.1, CRABP2, CRACR2B,
CRADD, CRAMP1, CRBN, CRCP, CREB1, CREB3, CREB3L4, CREB5, CREBL2, CREBRF, CREBZF, CREG1, CRELD2, CREM, CRHR1, CRIP1, CRIP2, CRISPLD1, CRK, CRKL, CRLF2, CRLF3, CRLS1, CRMP1, CROCC,
CROCCP2, CROCCP3, CRTAP, CRTC1, CRTC3, CRX, CRY1, CRY2, CRYBB1, CRYBG3, CRYZ, CRYZL1, CRYZL2P, CRYZL2P-SEC16B, CS, CSAD, CSDE1, CSF1, CSF2, CSF2RB, CSF2RBP1, CSF3, CSGALNACT1-AS1, CSK, CSKMT,
CSMD2, CSNK1A1, CSNK1D, CSNK1E, CSNK1G2, CSNK1G3, CSNK2A2, CSNK2B, CSPP1, CSRNP1, CSRNP2, CSRP1, CSRP1-AS1, CSRP2, CST3, CSTB, CSTF1, CSTF2T, CSTF3, CSTF3-DT, CSTPP1, CT66, CTBP1, CTBP1-AS, CTBP2,
CTCF, CTDNEP1, CTDP1, CTDSP1, CTDSP2, CTDSPL2, CTH, CTNNA1, CTNNA1-AS1, CTNNAL1, CTNNB1, CTNNBIP1, CTNND1, CTNND2, CTNS, CTR9, CTRB1, CTSA, CTSB, CTSC, CTSE, CTSS, CTSZ, CTTN, CTTNBP2,
CTU1, CTU2, CTXN2, CTXN3, CUEDC1, CUEDC2, CUL3, CUL4A, CUL4B, CUL5, CUL7, CUL9, CUTA, CUTC, CUX1, CWC25, CWC27, CXCL16, CXCR3, CXCR4, CXXC1, CXXC4, CXXC4-AS1, CXXC5, CYB561,
CYB561A3, CYB5D1, CYB5D2, CYB5R1, CYB5R3, CYB5R4, CYBA, CYBC1, CYBRD1, CYC1, CYCS, CYFIP2, CYP1A1, CYP1B1, CYP1B1-AS1, CYP20A1, CYP26A1, CYP27A1, CYP2E1, CYP2R1, CYP2U1, CYP2U1-AS1, CYP2W1, CYP4V2, CYP51A1,
CYP51A1-AS1, CYREN, CYRIB, CYTH1, CYTH3, CYTH4, CYTIP, CYTOR, CZIB, CZIB-DT, D2HGDH, DAAM1, DACT3, DACT3-AS1, DAG1, DAGLB, DALRD3, DAP3, DAPK1, DAPK3, DAPP1, DARS1, DARS1-AS1, DAXX, DAZAP1,
DAZL, DBF4, DBF4B, DBI, DBIL5P, DBNDD1, DBNDD2, DBNL, DBP, DBT, DCAF11, DCAF16, DCAF17, DCAF5, DCAF6, DCAF7, DCAF8, DCAF8-DT, DCAKD, DCBLD2, DCDC1, DCK, DCLRE1A, DCLRE1B, DCLRE1C,
DCP1A, DCP1B, DCP2, DCPH1, DCTD, DCTN2, DCTN4, DCTN5, DCTN6, DCTN6-DT, DCUN1D1, DCUN1D2, DCUN1D3, DCUN1D4, DCUN1D5, DCXR, DCXR-DT, DDA1, DDAH2, DDB1, DDB2, DDHD1, DDHD1-DT, DDHD2, DDI2,
DDIAS, DDIT4-AS1, DDN, DDN-AS1, DDOST, DDR1, DDR2, DDX1, DDX18, DDX19A, DDX19A-DT, DDX19B, DDX20, DDX21, DDX23, DDX24, DDX27, DDX28, DDX41, DDX42, DDX46, DDX47, DDX5, DDX50, DDX51,
DDX52, DDX54, DDX55, DDX59, DDX59-AS1, DDX6, DDX60, DEAF1, DECR1, DECR2, DEDD2, DEF8, DEGS1, DEK, DELE1, DENND10, DENND1B, DENND1C, DENND2C, DENND2D, DENND3, DENND3-AS1, DENND4A, DENND4B, DENND4C,
DENND5A, DENND6A, DENND6A-DT, DENND6B, DENR, DEPDC1, DEPDC1B, DEPDC4, DEPDC5, DEPDC7, DEPTOR, DERA, DERL1, DESI1, DET1, DFFA, DGAT1, DGAT2L6, DGCR6L, DGCR8, DGKA, DGKD, DGKH, DGKI, DGKZ,
DGUOK, DGUOK-AS1, DHCR24, DHCR7, DHCR7-DT, DHFR, DHFR2, DHODH, DHRS13, DHRS4-AS1, DHRS4L1, DHRS4L2, DHRS7, DHTKD1, DHX16, DHX29, DHX30, DHX32, DHX33, DHX35, DHX36, DHX37, DHX57, DHX8, DIABLO,
DIAPH1, DIAPH1-AS1, DICER1, DICER1-AS1, DIDO1, DIO2, DIP2A, DIP2B, DIPK1B, DIPK2A, DIS3, DIS3L, DIS3L-AS1, DIS3L2, DISC1, DISP2, DIXDC1, DKKL1, DLAT, DLD, DLEC1, DLG1, DLG1-AS1, DLG3-AS1, DLG4,
DLGAP1, DLK2, DLL1, DLL3, DLST, DLX5, DMAC2L, DMC1, DMGDH, DMKN, DMTF1, DMTF1-AS1, DMTN, DMWD, DMXL1, DNA2, DNAAF1, DNAAF19, DNAAF3-AS1, DNAAF6, DNAAF8, DNAAF9, DNAH12, DNAH14, DNAH17,
DNAH7, DNAI1, DNAI4, DNAI7, DNAJA2, DNAJA2-DT, DNAJA3, DNAJA4, DNAJA4-DT, DNAJB1, DNAJB11, DNAJB12, DNAJB14, DNAJB2, DNAJB4, DNAJB6, DNAJC1, DNAJC10, DNAJC11, DNAJC14, DNAJC18, DNAJC19, DNAJC2, DNAJC24, DNAJC27,
DNAJC27-AS1, DNAJC3, DNAJC3-DT, DNAJC30, DNAJC4, DNAJC6, DNAJC9-AS1, DNAL1, DNASE1, DNASE1L1, DNASE1L3, DNASE2, DNER, DNLZ, DNM1, DNM1L, DNM2, DNM3, DNMBP, DNMT1, DNMT3A, DNMT3B, DNPH1, DNTTIP1, DNTTIP2,
DOCK10, DOCK2, DOCK6, DOCK7, DOCK7-DT, DOCK8, DOCK9, DOK1, DOK2, DOK3, DOLK, DONSON, DOP1A, DOT1L, DPAGT1, DPCD, DPF1, DPH1, DPH2, DPH3, DPH5, DPH5-DT, DPH6, DPH6-DT, DPH7,
DPP3, DPP4, DPP6, DPP7, DPP8, DPP9, DPY19L1, DPY19L2P3, DPY19L3, DPY19L3-DT, DPY19L4, DPY30, DPYSL2, DR1, DRAM1, DRAM2, DRAP1, DRC8, DRG1, DRG2, DROSHA, DSCAML1, DSCR9, DSE, DSN1,
DST, DSTYK, DTD1, DTD2, DTHD1, DTL, DTNB, DTNBP1, DTWD1, DTWD2, DTX1, DTX3L, DTX4, DTYMK, DUS1L, DUS2, DUSP1, DUSP10, DUSP16, DUSP19, DUSP2, DUSP21, DUSP22, DUSP28, DUSP3,
DUSP4, DUSP6, DUT, DUT-AS1, DVL1, DVL2, DVL3, DXO, DYNC1H1, DYNC1I2, DYNC1LI2, DYNC1LI2-DT, DYNC2H1, DYNC2I2, DYNLL1, DYNLL2, DYNLL2-DT, DYNLT1, DYNLT2, DYNLT2B, DYNLT3, DYRK1A, DYRK1B, DYRK2, DYRK3,
DYRK3-AS1, DYRK4, DYSF, DZANK1, DZIP1L, DZIP3, E2F1, E2F3, E2F4, E2F5, E2F6, E2F7, E2F8, E4F1, EAF1, EAF2, EAPP, EARS2, EBAG9, EBF1, EBI3, EBLN3P, EBNA1BP2, EBP, EBPL,
ECD, ECE1, ECE1-AS1, ECE2, ECH1, ECHDC2, ECHS1, ECI1, ECI2, ECI2-DT, ECSIT, EDC3, EDC4, EDDM3B, EDEM1, EDEM3, EDF1, EDRF1, EDRF1-DT, EEA1, EEF1A1, EEF1A1P23, EEF1A2, EEF1AKMT2, EEF1B2,
EEF1D, EEF2, EEF2K, EEF2KMT, EEFSEC, EEIG1, EEIG2, EFCAB13, EFCAB5, EFCAB6, EFCAB7, EFEMP2, EFHB, EFHC1, EFL1, EFNA3, EFNA4, EFNA4-EFNA3, EFNA5, EFNB1, EFR3B, EFTUD2, EGILA, EGLN1, EGLN2,
EGR1, EGR2, EGR4, EHBP1, EHBP1L1, EHD1, EHD4, EHF, EHMT1, EID1, EID2B, EIF1, EIF1AD, EIF2AK1, EIF2AK2, EIF2AK3, EIF2AK3-DT, EIF2AK4, EIF2AP1, EIF2B1, EIF2B4, EIF2B5, EIF2D, EIF2S3, EIF3A,
EIF3B, EIF3D, EIF3E, EIF3F, EIF3G, EIF3J, EIF3J-DT, EIF3K, EIF3M, EIF4A1, EIF4A2, EIF4E, EIF4E1B, EIF4E2, EIF4E3, EIF4EBP3, EIF4ENIF1, EIF4G2, EIF4H, EIF5, EIF5B, EIF6, EIPR1, ELAC1, ELAC2,
ELANE, ELAPOR1, ELAVL1, ELAVL3, ELF1, ELF2, ELF4, ELFN1-AS1, ELK1, ELK3, ELL2, ELL3, ELMO1, ELMO2, ELMOD2, ELMOD3, ELOB, ELOC, ELOF1, ELOVL1, ELOVL2, ELOVL2-AS1, ELOVL6, ELP1, ELP2,
ELP3, ELP5, ELP6, EMC1, EMC1-AS1, EMC2, EMC3, EMC4, EMC6, EMC7, EMC8, EMC9, EME2, EMG1, EMG1-1, EMILIN2, EML1, EML2, EML2-AS1, EML3, EMX1, ENC1, ENDOV, ENGASE, ENKUR,
ENO1, ENO1-AS1, ENO1P3, ENO3, ENOSF1, ENOX2, ENPP2, ENPP3, ENSG00000004866, ENSG00000063587, ENSG00000064489, ENSG00000100101, ENSG00000103472, ENSG00000105694, ENSG00000105793, ENSG00000111671, ENSG00000111850, ENSG00000115239, ENSG00000116957, ENSG00000118976, ENSG00000119812, ENSG00000120709, ENSG00000122043, ENSG00000124224, ENSG00000124593
